Curated Gene Ontology annotations of one organism
Evidence codes: ISS sequence or structural similarity

mitochondrial inner membrane (cellular component, GO:0005743)
- MT-CYB (Cytochrome b): located in, ISS

Organism: Antechinus swainsonii
